GCCUGGC
Arabidopsis thaliana, miEAA, miRBase Seed family mature

microRNAs (3):
- ath-miR160c-5p
- ath-miR160a-5p
- ath-miR160b
